# Airway epithelial cells

Organism: Mus musculus
Source: PanglaoDB
Organ: Lungs
Germ layer: Endoderm

Canonical markers (4):
- Adh7 (alcohol dehydrogenase 7 (class IV), mu or sigma polypeptide)
- Aqp1 (aquaporin 1)
- Cdh1 (cadherin 1)
- Sec14l3 (SEC14-like lipid binding 3)
